Organism: Homo sapiens
Source: DSigDB
Evidence: PubChem bioassay activity

Targets (29):
- ARNT (aryl hydrocarbon receptor nuclear translocator)
- ARRB1 (arrestin beta 1)
- BAZ2B (bromodomain adjacent to zinc finger domain 2B): Potency 28.1838 uM
- BCL2L1 (BCL2 like 1)
- CBX1 (chromobox 1): Potency 31.6228 uM
- DLD (dihydrolipoamide dehydrogenase)
- DRD2 (dopamine receptor D2)
- EHMT2 (euchromatic histone lysine methyltransferase 2): Potency 2.5119 uM
- EIF4G1 (eukaryotic translation initiation factor 4 gamma 1)
- EIF4H (eukaryotic translation initiation factor 4H)
- GAPDH (glyceraldehyde-3-phosphate dehydrogenase)
- GMNN (geminin DNA replication inhibitor): Potency 11.5821 uM
- GNAI1 (G protein subunit alpha i1)
- GSTO1 (glutathione S-transferase omega 1)
- HTT (huntingtin): Potency 12.5893 uM
- MAPT (microtubule associated protein tau): Potency 4.4668 uM; Potency 15.8489 uM
- MCL1 (MCL1 apoptosis regulator, BCL2 family member): IC50 9.18707 uM
- MPI (mannose phosphate isomerase): IC50 13.733 uM
- NCF1 (neutrophil cytosolic factor 1): Absolute IC50 15.43 uM
- NSD2 (nuclear receptor binding SET domain protein 2)
- PABPC1 (poly(A) binding protein cytoplasmic 1)
- PADI4 (peptidyl arginine deiminase 4)
- PLK1 (polo like kinase 1): Potency 1.6834 uM
- PREPL (prolyl endopeptidase like)
- RGS12 (regulator of G protein signaling 12)
- SMAD3 (SMAD family member 3): Potency 8.9125 uM
- TACC3 (transforming acidic coiled-coil containing protein 3)
- TDP1 (tyrosyl-DNA phosphodiesterase 1): Potency 3.6626 uM
- THRB (thyroid hormone receptor beta): Potency 44.6684 uM

Compound: GNF-Pf-5134
